peripheral nervous system
Danio rerio, ZFIN single-gene phenotypes, by affected structure or process

Nervous structures including ganglia outside of the central nervous system.

Identifier: ZFA:0000142
Synonyms: pns
Parent terms: is a nervous system
Child terms with annotated genes: lateral line system (302); ganglion (129); epibranchial placode (5); immature Schwann cell (3); spinal nerve (4); myelinating Schwann cell (16); terminal Schwann cell (1)
Aspect: zebrafish anatomy
Further genes annotated only to more specific terms: 384

Genes whose perturbation gives this phenotype (32):
- rps28 (ribosomal protein S28): (nerve neoplastic) rps28<hi3883Tg/+> (AB/TU) ZDB-PUB-090106-5
- rpl19 (ribosomal protein L19): (nerve neoplastic) rpl19<hi1987Tg/+> (AB/TU) ZDB-PUB-090106-5
- rpl7 (ribosomal protein L7): (chromosome amount) rpl7<hi1061Tg/+> ZDB-PUB-100929-25; (nerve neoplastic) rpl7<hi1061Tg/+> (AB/TU) ZDB-PUB-090106-5
- rpl23a (ribosomal protein L23a): (nerve neoplastic) rpl23a<hi2582Tg/+> (AB/TU) ZDB-PUB-090106-5
- rps29 (ribosomal protein S29): (chromosome amount) rps29<hi2903Tg/+> ZDB-PUB-100929-25
- rpl36a (ribosomal protein L36A): (nerve neoplastic) rpl36a<hi10Tg/+> (AB/TU) ZDB-PUB-090106-5; (chromosome amount) rpl36a<hi10Tg/+> ZDB-PUB-100929-25
- rps5 (ribosomal protein S5): (chromosome amount) rps5<hi577bTg/+> ZDB-PUB-100929-25; (chromosome amount) rps5<hi1364aTg/+> ZDB-PUB-100929-25
- rpl35 (ribosomal protein L35): (nerve neoplastic) rpl35<hi258Tg/+> (AB/TU) ZDB-PUB-090106-5; (chromosome amount) rpl35<hi258Tg/+> ZDB-PUB-100929-25
- kmt2a (lysine methyltransferase 2A): (lacks parts or has fewer parts of type myelinating Schwann cell) WT + MO5-kmt2a ZDB-PUB-141007-3
- rpl13 (ribosomal protein L13): (nerve neoplastic) rpl13<hi1016Tg/+> (AB/TU) ZDB-PUB-090106-5
- rps7 (ribosomal protein S7): (nerve neoplastic) rps7<hi1034bTg/+> (AB/TU) ZDB-PUB-090106-5; (chromosome amount) rps7<hi1034bTg/+> ZDB-PUB-100929-25
- rps11 (ribosomal protein S11): (chromosome amount) rps11<hi2799Tg/+> ZDB-PUB-100929-25
- mapk8ip3 (mitogen-activated protein kinase 8 interacting protein 3): (physical object quality) mapk8ip3<nl7/nl7> ZDB-PUB-130402-5
- erbb3b (erb-b2 receptor tyrosine kinase 3b): (has fewer parts of type myelinating Schwann cell) erbb3b<st48/st48>; vu17Tg; vu234Tg ZDB-PUB-170409-4
- adgrg6 (adhesion G protein-coupled receptor G6): (decreased distribution) adgrg6<fr24/fr24> ZDB-PUB-190611-12; (decreased distribution) adgrg6<tb233c/tb233c> ZDB-PUB-190611-12
- plxna1a (plexin A1a): (has fewer parts of type dorsal root ganglion) sb2Tg + MO2-plxna1a ZDB-PUB-210601-8
- tfap2a (transcription factor AP-2 alpha): (neuron distributed) tfap2a<m610/m610> ZDB-PUB-111019-4
- rps15a (ribosomal protein S15a): (nerve neoplastic) rps15a<hi2649Tg/+> (AB/TU) ZDB-PUB-090106-5; (chromosome amount) rps15a<hi2649Tg/+> ZDB-PUB-100929-25
- mtor (mechanistic target of rapamycin kinase): (myelinating Schwann cell decreased amount) mtor<xu015Gt/xu015Gt> (TL) ZDB-PUB-181107-12; (myelination in peripheral nervous system decreased process quality) mtor<xu015Gt/xu015Gt> (TL) ZDB-PUB-181107-12
- rps18 (ribosomal protein S18): (nerve neoplastic) rps18<hi1026Tg/+> (AB/TU) ZDB-PUB-090106-5; (chromosome amount) rps18<hi1026Tg/+> ZDB-PUB-100929-25
- foxd3 (forkhead box D3): (neuron decreased amount) foxd3<m188> (AB) ZDB-PUB-061020-11; (neuron distributed) foxd3<m188/m188> ZDB-PUB-111019-4
- tp53 (tumor protein p53): (neurofibrosarcoma increased amount) tp53<zdf1/zdf1> ZDB-PUB-190814-13; (neurofibrosarcoma increased amount) tp53<zdf1/+> ZDB-PUB-100929-25; (neoplastic, malignant) tp53<zdf1/zdf1> ZDB-PUB-101027-46; 1 more
- reck (reversion-inducing-cysteine-rich protein with kazal motifs): (lacks all parts of type dorsal root ganglion) reck<y72/y72> ZDB-PUB-151216-18
- rpl36 (ribosomal protein L36): (nerve neoplastic) rpl36<hi1807Tg/+> (AB/TU) ZDB-PUB-090106-5
- rps8a (ribosomal protein S8a): (nerve neoplastic) rps8a<hi1974Tg/+> (AB/TU) ZDB-PUB-090106-5; (chromosome amount) rps8a<hi1974Tg/+> ZDB-PUB-100929-25
- rpl14 (ribosomal protein L14): (chromosome amount) rpl14<hi823Tg/+> ZDB-PUB-100929-25; (nerve neoplastic) rpl14<hi823Tg/+> (AB/TU) ZDB-PUB-090106-5
- ngly1 (N-glycanase 1): (axon decreased distribution) ngly1<zf3678/zf3678>; mde4Tg; mde6Tg (AB) ZDB-PUB-220701-1
- pla2g6 (phospholipase A2, group VI (cytosolic, calcium-independent)): (has fewer parts of type peripheral neuron) TL + MO1-pla2g6 + MO4-tp53 ZDB-PUB-180119-5
- mib1 (MIB E3 ubiquitin protein ligase 1): (decreased amount) mib1<m178/m178> ZDB-PUB-110907-35
- tenm4 (teneurin transmembrane protein 4): (axonogenesis involved in innervation disrupted) WT + MO1-tenm4 ZDB-PUB-150719-3
- ypel3 (yippee-like 3): (myelination disrupted) ypel3<b1310/b1310>; vu16Tg; vu234Tg ZDB-PUB-200617-20; (nerve decreased amount) ypel3<b1310/b1310>; vu16Tg; vu234Tg ZDB-PUB-200617-20; (glial cell (sensu Vertebrata) increased amount) ypel3<b1310/b1310>; vu16Tg; vu234Tg ZDB-PUB-200617-20; 3 more
- rps3a (ribosomal protein S3A): (chromosome amount) rps3a<hi1290Tg/+> ZDB-PUB-100929-25; (nerve neoplastic) rps3a<hi1290Tg/+> (AB/TU) ZDB-PUB-090106-5
